Pathway: APAP ADME
Species: Rattus norvegicus
Database: Reactome, Enrichment Map gene sets
Identifier: 10184447
Note: members projected from human orthologs

Genes (35):
Abcc1, Abcc2, Abcc3, Abcc4, Abcc5, Abcg2, Acy1, Cndp2, Cyp2e1, Ggt1, Ggt5, Ggt6, Ggt7, Gstm2, Gstp1, Gstt1, Nat1, Nat2, Nat3, Sult1a1, Sult1e1, Sult2a1, Sult2a2, Sult2a6, Ugt1a1,
Ugt1a6, Ugt1a7, Ugt1a8, Ugt2b, Ugt2b1, Ugt2b15, Ugt2b17, Ugt2b34l1, Ugt2b37, Ugt2b7
